# SET2

Organism: Homo sapiens
Source: Harmonizome dataset DepMap CRISPR Gene Dependency
Set type: cell line
Association: gene-cell line associations by sensitivity of cell line to gene knockdown
Measurement: relative cell proliferation

Genes (1330):
SLC40A1, CALHM5, IL27RA, ORMDL1, TNFSF13B, SLC30A4, TRIB2, SSNA1, ACAA1, ESRRB, JAK2, MRI1, FGF14, RABGAP1L, PFKL, SLX4IP, MOBP, CEP41, CD8A, PALM3, DSP, KAZALD1, SLC4A11, KLHL35, FBH1,
SCP2D1, GOLIM4, NAGK, GATD3, CSF2RB, CACNA1A, NDUFV3, CHMP4C, EFHC1, NR5A2, ACTN2, OR51L1, ZNF785, NET1, SLC75A1, BID, FGF10, OR2W3, SLC9A8, MGARP, PLPP6, RPUSD2, PTPRT, SIRT3, CPVL,
SERPINB13, FCGR2A, CCR10, KLF1, TBC1D9, JRKL, R3HCC1L, WNT9A, SAXO5, DUOXA2, PNRC1, FGL2, TNFRSF13C, ADGRG7, PM20D2, FGD6, C21orf58, PHLDA3, HHEX, DNASE2, SLIT1, TAL1, NKX2-3, RBM15B, KCNRG,
QTRT1, RTL3, ACOT13, H3C12, PLXND1, CHST2, FBXO31, OTP, TMEM247, PARP3, ZNF683, PPM1H, CAVIN2, ACTMAP, TAPBP, CH25H, ZNF420, MPND, VMO1, TPBG, RTN4RL1, YOD1, TGFBR3L, APOBEC3B, ITGA6,
GPR87, ZMYM2, TMPPE, GPCPD1, TBC1D2B, ZNF747, PODNL1, SUSD5, B2M, DCAF12, ZFPM1, GBP1, BEAN1, TGOLN2, SYNE1, HOXB5, CTF1, TSPYL1, UCMA, STK17A, MPL, ZNF552, EPB42, STOML1, CCDC33,
C16orf95, TNIP3, SERPINB10, MSRB3, APCS, SAP30, DNAJC1, CATIP, ACKR1, DNASE1L3, MYO16, MEOX2, IGF2BP3, KATNIP, MAP3K7CL, STOX1, PSAPL1, BAG1, CT47B1, KCNN1, C1orf116, SPR, PITX3, NDUFA12, TSPAN13,
LCA5, HYAL2, HDAC7, REXO4, JMJD7, STX10, ZNF764, RNASE9, ALKBH2, ZNF850, HERC6, L2HGDH, LCMT2, MEF2C, ZNF589, UBE2E3, SETD6, SDF2, GAN, DNMBP, AGPAT5, NR0B2, TPRG1L, C11orf91, ADGRA2,
FOXO1, FPR2, PYHIN1, STARD9, ZNF92, RIPPLY3, GRIN2A, DCN, GLYATL3, RASGRP1, ACTRT3, CFAP157, DMPK, RUNX1, RIDA, ZDHHC7, SAXO6, SNX33, RNF175, GRPEL2, JOSD1, NXPH1, ETFA, SLC5A10, UGT2A3,
ACSS1, GLYATL1, CYBA, KLK14, MLLT6, FYTTD1, KRCC1, TRAPPC10, DCSTAMP, KSR1, HOXB7, PI15, PDE11A, GORASP1, CXCL3, SLC67A2, PPTC7, GATA1, LRRC8D, UBAP1L, C2orf42, OVCA2, FAM47C, DHX40, ECE1,
C1orf53, APRT, MBD4, ELAPOR1, CNNM3, NALF1, IFI27, B3GALNT2, FAM111B, HNRNPLL, EML5, CDKL2, TRIM56, PHF6, AP5M1, ACER3, KDM3A, CPA3, MUTYH, CDC42BPB, FNDC7, CDADC1, HERPUD1, ARK2C, CEP95,
NPNT, PAQR3, SACK1G, HIF1AN, HES3, OSGIN2, FCER1A, CERCAM, DEFB127, MAP7D3, VAT1, CNOT6L, CYBRD1, HOXA5, CALU, CNTF, RAD54L2, SPHK1, ASGR1, HIPK1, OR52N1, ZNF804B, CXCL8, FAM107A, FLRT2,
SLC9A7, S1PR1, DMXL1, HLCS, OPN1LW, FSD2, AFAP1L1, MARK1, KCTD18, TEX14, UFSP1, SLAMF8, RGS21, ZKSCAN7, DAND5, ACYP1, CABP7, MSRB1, IL17D, SEZ6L2, ANXA2R, HOXC9, PDPN, MGME1, KCTD5,
NOTO, RTN4RL2, DAPK3, MROH7, CSKMT, ATOH7, ZNF469, C2CD4D, FYB1, SLAMF9, ANXA11, ANKRD42, HFE, OAS3, EPB41L1, DRC11, FSHB, ROCK2, SOSTDC1, MEGF9, GK2, PIK3C2G, MIOX, MUC17, AMFR,
CELF2, TMEM63C, CASP14, TP53INP2, RAD23A, PRKAB2, NUAK2, BZW1, ZNG1A, DAGLA, MEAK7, CLEC4G, GRIN1, SNX22, OPRK1, C19orf81, REPS2, C4orf36, FUCA1, FHIT, HTRA3, RTL8B, DEFB110, ZNF587B, RAB38,
DTD1, SPATS1, DTD2, LYZL6, NPTX1, LGALSL, ANKRD39, CLNK, NXF3, HCN3, SRSF12, NFE2, CCT6B, SIGLEC10, MPZL2, LEMD3, AP4S1, TMEM205, IL15, UBXN10, CST5, RAP2A, TAS2R8, TXLNG, SLC17A5,
OR10V1, SLC32A1, PGBDF, LACTB, UBE2A, DTNBP1, ACER2, SSMEM1, PDE5A, MAIP1, RAD51AP2, CTNNAL1, PDZRN4, PLEKHJ1, PANK2, COBL, ZBTB24, PHYKPL, VPS50, CLIP3, ANP32E, DAOA, CITED2, CEACAM8, CFAP107,
PCGF1, SNTB2, AKNAD1, SIGLEC7, WDR76, SPEF1, NRARP, TP53AIP1, OR2C3, ANO3, BMPR1B, SLC24A4, ARHGEF2, NAA80, RAP1GAP, FBXO4, OIT3, LONRF3, KCNA1, C22orf39, WDR83OS, ANHX, ZNF562, CSNK1G1, F7,
RNF207, HLA-DQA1, CMTM8, TMEM108, KCNK5, SOX4, SIDT2, ZNF281, WNT4, NTN4, MAML3, TESK2, RIMBP3, C12orf60, KBTBD6, ZNF135, LHFPL2, NEU1, UCHL3, ULBP3, SAMHD1, HMG20A, CPNE5, CRYGA, SLC2A3,
SLC35D2, IL23A, CTNND2, CYP26B1, MAGEA8, CHRD, DEFB135, SLC2A11, NFX1, ICAM3, SLC43A1, PRR15, SELENOH, SPAG4, SLCO4A1, SERPINB9, OR13H1, STAT5B, CHGA, NUDT16, GTSF1, KLC1, MBIP, DNAJB7, ZNF234,
TMEM102, PIGP, SECISBP2, RPRML, PRRG4, MMP25, TMC3, ZNF282, ENGASE, SCARF2, POFUT4, DNAJB5, FLRT3, VASP, FAM149B1, FGF7, PRLH, CD200R1, TDP1, RLN1, CDK2AP2, LETMD1, COMMD6, ADH7, ZNF346,
GKAP1, TMEM65, STAU2, C9, MKKS, TMEM154, CTXN1, STXBP6, TSPAN1, FYRD1, DGKD, R3HDM1, C5orf24, TMED1, IL17RB, PDGFRB, UBR3, RTN2, FZD2, MISP, NT5DC3, ZDHHC18, KIF3A, CNIH3, FUT4,
SLC25A36, MAGEH1, RELCH, UBQLN3, TRIP11, TMEM185A, EPSTI1, ZXDC, ADAMTS1, DHRS11, SPRED1, GIPC1, GAREM2, ANKLE1, MUC21, USP30, LRTM2, TMEM38A, CNN1, MAS1, TBXA2R, OR6K2, SNX1, SLC36A3, MISO1,
PBRM1, LGMN, RETREG3, SBF2, FCMR, PAWR, EMP1, BET1L, ANKRD17, SCGB3A1, DYNC2H1, THUMPD1, H4C3, KCNE3, RLN2, ARHGEF19, SLC30A3, FEM1C, CDH17, SERF2, SLC16A13, TPBGL, MEGF6, SLC10A1, PCDHGB6,
MYPN, SFXN3, ZC3H12C, WDTC1, MFSD1, IFT56, ONECUT3, NAIF1, LAYN, CLCN6, RNF2, ZNF773, KCNK7, PRSS35, CYBB, TMEM238, ZNF132, TOMM20L, ATG4D, VPS33B, ZNF69, FBXL13, TMOD3, STRC, PBOV1,
SCAF11, SMARCD2, C12orf57, NRXN3, PLN, CRISP3, AIRE, ACRV1, TPM1, ZNRF1, SLC6A17, GRM3, DEFA4, PPP2R5B, NALCN, NAALAD2, GIGYF1, GPR101, ZSCAN5A, C1QL1, CNIH4, NOG, ANXA8, HCRT, LRP4,
MEMO1, GTF2A1L, SFTPB, PROCA1, CFAP126, ALDH2, CSTF2T, IQSEC3, TM2D3, GRHPR, HNRNPUL1, RRP1B, PKDCC, PRKCD, OSCAR, MAP7, PAGR1, HOXA11, XIRP2, NF1, PCDHGA9, TMEM214, TESK1, CC2D1B, SNORC,
CCDC62, DNAJC30, GPR84, OAZ1, CCNJ, DDX50, ZNF214, PRKAR1A, GRXCR2, APOE, CDH15, PTP4A2, C1orf226, TDRD1, TST, TBC1D15, GABBR2, MAP6, KDM5C, TYMP, HSPA6, ZXDA, WASHC4, PTGES, AMACR,
SERPINB2, LGR5, RFX4, ZNF414, C16orf86, PDIA6, WDR81, ULK1, HELQ, ASF1B, AP3D1, SPNS3, HRH1, HOXC6, CLDN12, SLIRP, EDC3, ADGRA3, CRISPLD1, TLR1, INPP1, FMNL3, GALNT7, SEZ6, C2orf68,
CDH18, SLC30A1, COTL1, NODAL, PARD6G, TET1, MNT, KRTAP22-2, DTX1, ZNF280A, ZNF565, ME2, SLC35F2, CADM3, TRIM5, RAVER2, OR5P3, LURAP1, SIVA1, COQ9, SMIM7, AP1S3, TMEM38B, CCR8, CRABP2,
AAMDC, DLL4, HBS1L, ENTHD1, MRFAP1, ADAM15, L3HYPDH, SAMD5, FRG1, FAM8A1, BCDIN3D, ASIC4, TPD52L1, C20orf144, PROK2, MAN2C1, PLIN2, ADAM12, SORCS2, RDH5, TCEAL1, SESN1, ARHGAP25, ETFDH, APC,
CXorf38, CASP6, MN1, DLGAP2, HPS5, PIGM, GDF6, H4C2, NUDT12, PSMD5, EID2, OR8G5, LTN1, KREMEN1, EPM2AIP1, FSBP, CD68, LRRC4, FAM184A, SOS1, P2RY6, DDX25, CDS1, PPARGC1A, OGN,
DNAJC28, LRP6, CA2, OR2T4, PAXX, KITLG, EPS8L3, SLX9, MORC4, CAST, NHERF1, MYB, SH2D3A, FBN3, MYH4, HORMAD1, H3C3, SEC24B, DAB2IP, ARX, TMEM14C, IGFBP4, MORN4, SPX, LVRN,
WDR38, CNOT10, MLF1, CD200R1L, SYN3, SNAP29, ENDOG, PPP1R18, MACROH2A1, LRRC14B, DHRS9, SPMIP7, IL36RN, PHLDA2, HYI, PABPC4, SLTM, TMEM223, KCNJ10, CACNA2D3, ATP2B4, KRT27, ZNF705G, UPP1, TMEM50A,
VSTM1, ATRAID, KLLN, ZBTB45, LIN9, GZMA, ZNF45, ELOVL2, DGAT2L6, TTPAL, MS4A14, SEMA4D, RAB11FIP5, HRCT1, ETV4, DUSP3, ICMT, SYNGAP1, AASS, GPR65, HPGDS, SHFL, ZNF83, MOG, ICA1L,
CNN3, BOC, SPEM1, KLHL1, DRICH1, PRDM14, SPATA33, WFIKKN1, PRDX5, LIMS2, ASPNAT, POMGNT1, ADCK2, UTF1, VOPP1, PRRT2, CIMAP2, BICDL1, CZIB, CITED4, IFT70B, OR5T3, DBX2, SNAP25, FBF1,
HNRNPH3, MRM1, GBP4, CAVIN4, TMED6, FAM110D, SOWAHD, NAA30, EGR4, IMPG2, DIPK1A, C1orf105, PTK6, TMEM86B, PLEKHG6, HSPH1, UQCC1, CLTB, CKMT2, SMIM11, SERTAD4, AKAP10, CBFB, KIF1B, ZNF345,
B4GALT6, YIPF4, RUNX3, RSRC1, LEPROTL1, PEX7, C11orf42, CHM, VXN, H2BC14, EGFL8, SAMD12, UNC119, FYB2, RBMS2, AKAP7, RHOF, ASB2, HNMT, LGALS2, RCN2, MADCAM1, CCDC160, KLHL28, APBA1,
ANAPC13, COLEC12, ZSWIM2, CBLN2, RNF11, HEXB, STAB1, INA, MAP1B, IRF2BPL, STRN, OVGP1, MACC1, CMTM7, UCHL5, ZNF703, DBNDD2, PIGY, MAGED1, SCYL2, TCEANC2, TJP3, CFAP58, HBQ1, CLK1,
SLC18B1, ALKBH7, IL6, STK3, ZNF688, BHLHA9, EML6, VPS26B, MLYCD, CFHR3, DIPK1C, DCTPP1, RPS6KA4, DENND2A, GMCL1, CNFN, ITIH2, SLITRK6, NUSAP1, HOXC5, SLC27A4, PPP1R1A, EPGN, FOXE3, FBXO38,
DCLK3, PANX3, DNAJC16, LMO2, MXD1, S100A6, COX18, FAM194C, SYCE1, SCG5, DPM2, TNNI3, PCDHB2, SOX13, GNAT2, H2BC18, PTF1A, SLC46A3, FAM193A, KCNC4, DDN, UBXN1, ETV2, WNT7B, ACMSD,
C22orf15, MUC20, TYW2, OR10R2, KIAA0232, ROPN1L, NCR1, FLNB, DPEP2, PUS1, MIGA1, NFKBIE, KLHDC8A, SNX27, ANKRD55, RIMKLB, ZNF768, SSPN, KIAA1586, STK32C, OFD1, TNRC18, YBX2, TRPM3, NOA1,
KIF1A, INIP, RD3L, VPS13B, TRIM71, UST, CLEC1B, CCRL2, ADRA1D, GSTO2, SERTAD1, ZNF791, GSDMD, TFPT, ABHD15, GLDN, RHEBL1, ZNF786, CS, H3C10, ZNF185, AMN, BLID, FERMT3, UGGT2,
MLH3, TRIM6, ANKS1B, AK7, CMIP, NCOA1, DNASE1L1, OR6V1, PSKH1, MSH3, ARSA, ALPL, ADCY4, RCOR1, ITGA4, MICU1, PBXIP1, RBM5, MRPS30, TMBIM4, ALKAL1, RALGAPA2, H2AC25, MANF, MYRIP,
ZFP69B, DVL2, OR1G1, PRDM8, MIXL1, CD4, NDEL1, SLC7A13, POC1A, CAPN11, RAB21, CLMB, ORAI3, MOS, NIPAL2, DPP7, STC2, RTL8A, IRS2, EEIG2, CYP2C8, STK16, TUBB1, OR8D4, AHCYL2,
PKIG, RGS4, TMX4, TKFC, FIMP1, AGBL3, OR2K2, OR5M10, VPREB3, HPCA, ATP5MK, TMEM181, IFIH1, SLC38A5, LRRC25, NUDT15, SSX5, PTER, NKX1-2, GRK3, LOXL1, TMEM207, LRRC10B, TMEM170A, LRRC58,
SOX8, BRCA2, KCND1, POFUT1, IGDCC4, RIPPLY2, FAM177B, INMT, USP6, FOXO3B, SLC22A7, CXXC5, DCXR, NKX6-3, PELI3, CSNK2A2, GRK2, ATOH8, CD302, STARD10, MBLAC1, CCND2, USP38, APAF1, ACY1,
TWF1, GJB2, LDLR, TMIGD3, ATP5MC1, PATE4, TMEM268, C17orf58, BDKRB2, ZFYVE1, ZBTB40, PDS5A, LCA5L, SNX3, ITM2A, DDRGK1, XKR8, SYNPO2L, CARMIL1, MAP4K2, NDUFB11, SPATA20, RNF10, SPATA31G1, ELMOD3,
PGGHG, TRIM28, ITLN1, DDIT4L, AFF4, WRAP73, CCDC190, KLHL25, JTB, GABRB2, SULT1C4, AGR2, RNF150, R3HDM4, SREK1IP1, PMS2, PXMP4, KDM7A, C14orf180, DUSP22, CDC42EP1, NUCB2, H2BC3, TMPRSS11A, INO80D,
PTPRM, PMP22, PHF14, UBE2K, TAFA4, TNNT1, VSIG1, GARIN2, CHRNB2, EBAG9, CMTM4, CALCOCO1, EVI2A, MAST1, CTSL, RASEF, LDHAL6B, EDA, RMND5A, MORC1, VEZF1, HOXA9, SLFN13, ZIM2, REV3L,
PLA2G4D, HEYL, LY6G5C, GSTA5, COPRS, APLNR, HTR1B, MBLAC2, ACTR5, GGA1, MB, ZSCAN29, GUF1, TSC22D1, KBTBD13, SELENOW, HTRA1, COA8, ATP2B1, ZNF580, GNB4, VGLL1, METTL27, GSTO1, CA12,
KCNJ11, ACOX2, KCND3, FASLG, XKR6, RSPRY1, ERAL1, OR51T1, CISH, SKIDA1, IGSF22, MT1X, CD320, IRAK1BP1, MAPKAPK3, NEUROD2, BAG2, WASF1, SULT1B1, EXTL1, BORCS8, RERGL, CLEC3B, IL34, LRRC73,
TTLL12, DPF3, OR5M1, CLEC4F, PTGER3, NRN1, WASHC3, KIAA1549, YPEL1, HTN3, FUT9, ANKK1, OR5B12, TCERG1, SYN1, INO80E, C2CD4B, NISCH, LAMTOR5, GALK1, MANBA, ARL4D, SLC35D4, ZCCHC12, HARS2,
FPR3, PTGR3, AKAP8L, RASAL3, TMEM25, P3H1, TIMM17B, NUP42, PMAIP1, THSD1, GCC2, PCK1, ZDHHC17, CCDC71L, PARD6A, RSAD1, AP5B1, NRG4, BBS12, SYNPO2, OR6N2, ANKRD22, SLFNL1, LRP8, OR8B12,
CIMIP1, SLN, ASCL4, RTKN, H2AC8

Link: https://depmap.org/portal/cell_line/ACH-000195
